# PE(15:0/P-18:0)

Organism: Homo sapiens
Source: Harmonizome dataset HMDB Metabolites of Enzymes
Set type: metabolite
Association: protein-metabolite associations by manual literature curation
Measurement: association by literature curation

Genes (42):
ATP8A2, PLA2G5, ATP8B2, PLSCR3, ATP10A, PLSCR5, SELENOI, PEBP4, NAPEPLD, PLD4, PLA2G2D, PEMT, PISD, CEPT1, ATP11B, PLD3, ATP9A, PLSCR2, PLA2G1B, PLA2G4B, PLA2G10, PLA2G3, PEBP1, ATP8B3, PLA2G2E,
PLSCR4, ATP11A, PLA2G2F, PLSCR1, PLA2G4A, ATP8A1, PLTP, ATP8B4, ATP8B1, PLA2G12B, PLA2G6, ABHD4, ATP10D, PLD2, ATP11C, PLD1, ATP10B

Link: http://www.hmdb.ca/metabolites/HMDB08917
